# Poorly differentiated carcinoma

Organism: Homo sapiens
Source: Enrichr library DisGeNET
Set type: genes associated with a disease
Resource: https://www.disgenet.org

Genes (29):
- AR (androgen receptor)
- BRAF (B-Raf proto-oncogene, serine/threonine kinase)
- BRAFP1 (BRAF pseudogene 1)
- CDKN2A (cyclin dependent kinase inhibitor 2A)
- CDX2 (caudal type homeobox 2)
- CREBBP (CREB binding lysine acetyltransferase)
- FOSL2 (FOS like 2, AP-1 transcription factor subunit)
- GOT2 (glutamic-oxaloacetic transaminase 2)
- HTC2 (hypertrichosis 2 (generalized, congenital))
- IMP3 (IMP U3 small nucleolar ribonucleoprotein 3)
- KRAS (KRas proto-oncogene, GTPase)
- KRT20 (keratin 20)
- LIAT1 (ligand of ATE1)
- LMNA (lamin A/C)
- MET (MET proto-oncogene, receptor tyrosine kinase)
- MS4A1 (membrane spanning 4-domains A1)
- MT-CO2 (mitochondrially encoded cytochrome c oxidase II)
- NOTCH1 (notch receptor 1)
- PPARG (peroxisome proliferator activated receptor gamma)
- PTGS2 (prostaglandin-endoperoxide synthase 2)
- PTX3 (pentraxin 3)
- SHH (sonic hedgehog signaling molecule)
- SMAD4 (SMAD family member 4)
- SPOP (speckle type BTB/POZ protein)
- STAT3 (signal transducer and activator of transcription 3)
- TAF1 (TATA-box binding protein associated factor 1)
- TFF1 (trefoil factor 1)
- TFPI2 (tissue factor pathway inhibitor 2)
- TP53 (tumor protein p53)
